Organism: Danio rerio
Source: FishEnrichr library KEGG 2019
Set type: genes taking part in a curated pathway

Genes (24):
- maoa (monoamine oxidase a)
- aldh3a2a (aldehyde dehydrogenase 3 family, member A2a)
- cndp2 (carnosine dipeptidase 2)
- hdc (histidine decarboxylase)
- amdhd1 (amidohydrolase domain containing 1)
- aldh3a2b (aldehyde dehydrogenase 3 family, member A2b)
- hnmt (histamine N-methyltransferase)
- aldh3b4 (aldehyde dehydrogenase 3 family, member B4)
- aldh2.1 (aldehyde dehydrogenase 2 family member, tandem duplicate 1)
- aldh7a1 (aldehyde dehydrogenase 7 family, member A1)
- carnmt1 (carnosine N-methyltransferase 1)
- aldh16a1 (aldehyde dehydrogenase 16 family, member A1)
- si:ch211-127i16.2 (si:ch211-127i16.2)
- aldh3b1 (aldehyde dehydrogenase 3 family, member B1)
- aldh2.2 (aldehyde dehydrogenase 2 family member, tandem duplicate 2)
- ftcd (formimidoyltransferase cyclodeaminase)
- uroc1 (urocanate hydratase 1)
- aoc1 (amine oxidase copper containing 1)
- aspa (aspartoacylase)
- aldh9a1b (aldehyde dehydrogenase 9 family, member A1b)
- aldh3a1 (aldehyde dehydrogenase 3 family, member A1)
- hal (histidine ammonia-lyase)
- aldh1a3 (aldehyde dehydrogenase 1 family, member A3)
- aldh9a1a.1 (aldehyde dehydrogenase 9 family, member A1a, tandem duplicate 1)

Set: Histidine metabolism
